# redox state: abnormal

Organism: Saccharomyces cerevisiae S288C
Source: Saccharomyces Genome Database phenotype annotations

The balance of oxidized and reduced molecules in the cell. Respiration and various environmental factors cause formation of reactive oxygen species which can oxidize and damage cellular components.

Genes whose perturbation gives this phenotype (18):
- DGR2 (Dgr2p): null, large-scale survey, significantly more oxidized cytosol than the wild type, as measured using the roGFP probe PMID:22970195
- DIG1 (Dig1p): null, large-scale survey, significantly more oxidized cytosol than the wild type, as measured using the roGFP probe PMID:22970195
- DIT1 (Dit1p): null, large-scale survey, significantly more oxidized cytosol than the wild type, as measured using the roGFP probe PMID:22970195
- DOG2 (2-deoxyglucose-6-phosphatase): null, large-scale survey, significantly more oxidized cytosol than the wild type, as measured using the roGFP probe PMID:22970195
- GDH1 (glutamate dehydrogenase (NADP(+)) GDH1): null, classical genetics, anaerobic glucose-limited continuous culture, decreased glycerol yield; increased ethanol yield PMID:14748081
- GLR1 (glutathione-disulfide reductase GLR1): null, large-scale survey, significantly more oxidized cytosol than the wild type, as measured using the roGFP probe PMID:22970195
- INP2 (Inp2p): null, large-scale survey, significantly more oxidized cytosol than the wild type, as measured using the roGFP probe PMID:22970195
- IPK1 (inositol pentakisphosphate 2-kinase): null, large-scale survey, significantly more oxidized cytosol than the wild type, as measured using the roGFP probe PMID:22970195
- LAM1 (Lam1p): null, large-scale survey, significantly more oxidized cytosol than the wild type, as measured using the roGFP probe PMID:22970195
- NVJ1 (Nvj1p): null, large-scale survey, significantly more oxidized cytosol than the wild type, as measured using the roGFP probe PMID:22970195
- POR1 (porin POR1): null, classical genetics, both cytosolic and mitochondrial GSH/total glutathione ratios are altered reletive to wild type PMID:18768136
- POR2 (putative porin POR2): null, classical genetics, both cytosolic and mitochondrial GSH/total glutathione ratios are altered reletive to wild type PMID:18768136
- RPL26B (60S ribosomal protein uL24 RPL26B): null, large-scale survey, significantly more oxidized cytosol than the wild type, as measured using the roGFP probe PMID:22970195
- SKN7 (kinase-regulated stress-responsive transcription factor SKN7): null, large-scale survey, significantly more oxidized cytosol than the wild type, as measured using the roGFP probe PMID:22970195
- TKL1 (transketolase TKL1): null, large-scale survey, significantly more oxidized cytosol than the wild type, as measured using the roGFP probe PMID:22970195
- UBI4 (ubiquitin): null, large-scale survey, significantly more oxidized cytosol than the wild type, as measured using the roGFP probe PMID:22970195
- YAP1 (DNA-binding transcription factor YAP1): null, large-scale survey, significantly more oxidized cytosol than the wild type, as measured using the roGFP probe PMID:22970195
- YJU3 (acylglycerol lipase): null, large-scale survey, significantly more oxidized cytosol than the wild type, as measured using the roGFP probe PMID:22970195

Further genes annotated to more specific terms (14):
CDC34 GPI16 NAB3 NUP159 RIB5 SAH1 SEC53 SOD1 SPC98 SRP14 STT4 TRR1 YOR146W YPT1

Child terms with annotated genes: redox state: abnormal (doxycycline) (13); redox state: abnormal (lapachol) (1)
